Organism: Homo sapiens
Source: Enrichr library PFOCR Pathways 2023
Set type: genes read from a pathway figure of a published paper
Resource: https://pfocr.wikipathways.org/

Genes (16):
- CAT (catalase)
- LGR4 (leucine rich repeat containing G protein-coupled receptor 4)
- RNF43 (ring finger protein 43)
- APC (APC regulator of Wnt signaling pathway)
- LRP6 (LDL receptor related protein 6)
- WNT7B (Wnt family member 7B)
- WNT2 (Wnt family member 2)
- GSK3B (glycogen synthase kinase 3 beta)
- MTOR (mechanistic target of rapamycin kinase)
- LGR5 (leucine rich repeat containing G protein-coupled receptor 5)
- PORCN (porcupine O-acyltransferase)
- TSC1 (TSC complex subunit 1)
- FZD5 (frizzled class receptor 5)
- LRP5 (LDL receptor related protein 5)
- MYC (MYC proto-oncogene, bHLH transcription factor)
- TSC2 (TSC complex subunit 2)

Gene set: PMC8113755 F1
Study: PMC8113755
